Organism: Homo sapiens
Source: ChIP-Atlas target genes
Method: ChIP-seq peaks within 1 kb of the transcription start site, averaged over public experiments; at most 1,000 genes are listed

Genes ranked by mean peak score (1000):
PGK1, H4C5, NUP214, KMT2A, WASHC2C, PPIL2, ZNF76, LZTR1, METTL1, EEF1AKMT3, UTP25, TRUB2, COQ4, UTP20, NEK2, QTRT1, CLPTM1, ADPRS, SUMF1, EXD1, CHP1, PIH1D2, NKAPD1, SNX12, POLR2J3,
ZNF771, EIF2D, PSME3, TRMT1, H4C8, PMS2, AIMP2, CRNKL1, CFAP61, KLHL18, KIF9, ZSCAN30, TRMO, SNRPE, CRKL, HEATR1, RRP15, POLR3D, SMYD5, RRP12, ITGB3BP, EFCAB7, H2BC4, H2AC6, LTV1,
VPS33A, SLC12A9, THAP7, RBM28, RBM19, PRAME, KAT5, TSR3, GNPTG, ZNF408, ARHGAP1, SUPT7L, SLC4A1AP, RNF166, CTU2, PRMT2, RPSA, CCT2, NBPF1, CDK7, MARCHF8, CEP162, ZNF74, DDX21, ZNF165,
VARS1, SUPV3L1, TTC16, PTRH1, DNAJC11, LSM2, TNPO3, ZNF239, WASHC2A, HSPE1-MOB4, HSPE1, HSPD1, YPEL1, NAGPA, CYB561D1, C16orf46, ZNF593, C1orf232, MRPL27, EME1, CDON, SLC35A4, APBB3, DNAJB12, GTF3C4,
DDX31, DISP3, NUF2, PABPC1, NME1-NME2, NME1, RBM48, PEX1, NDUFS7, VPS50, HEPACAM2, ENDOV, GTF2H4, SLX1B, SLX1A, BOLA2B, BOLA2, CCDC174, URB1, SSBP1, BLOC1S1, MED15, ABCF1, AP1G1, GNL2,
SNAP29, PI4KA, MTFR2, ZNF322, IMP4, VMA22, DTX2, CNOT4, DOHH, SRM, GOLGA3, ULK4, TSPAN4, POLR2L, VAC14, PSMD14, CHMP7, GPATCH3, BOLA2-SMG1P6, TOP3B, MCM7, AP4M1, CFAP299, WDR83OS, WDR83,
UBFD1, EARS2, MRTO4, IBA57, EMC1, TSEN2, DCXR, UBE3B, PLK3, MCOLN1, EBNA1BP2, CFAP57, MVK, TTC27, HEXA, NOL6, ZNF596, NLE1, HEMK2, WDR4, HEXD, ZNF497, SCAMP2, MRPL40, HIRA,
RBBP5, UBIAD1, ATG101, RRP1, FPGS, LUC7L, CNPY3, VMA12, POLDIP2, H4C12, ATAD3A, H4C4, FAM174C, NUB1, MRPS18B, MTBP, MRPL13, UFD1, DMAC2, CDC45, AKR1A1, RPS26, RABL2B, TAS1R1, NOL9,
DUS3L, PPIL4, CCNI, LARS2, HAGH, FAHD1, MRPL42, GTPBP10, CCDC97, HCFC2, GLT8D2, MRPS28, PDAP1, BUD31, ZNF180, PUS7, CACTIN, ASPSCR1, UNG, CIZ1, SLC25A51, TM9SF4, ATP6V0D1, COMMD4, C22orf39,
RPP40, NOL8, CENPP, CRBN, DHDDS, TTC4, LAMP1, FANCE, SCFD2, PPAN-P2RY11, PPAN, CAMTA1, TMEM191B, IREB2, SUPT6H, SDF2, MTMR9, SAYSD1, TMEM248, TMEM208, FBXL9P, TFPT, PRPF31, BBS5, TDRD7,
THAP9, SEC31A, LRRFIP2, ILF3, MAPK1, SGO1, BCAS3, GMNN, EXOC2, SLC27A4, POC5, MRPL4, TMEM186, PMM2, MYL12B, GRWD1, LTN1, DNAJC28, SLC25A1, NEURL2, GATB, CTSA, TMEM222, CCDC146, PPM1F,
VTA1, TPR, ODR4, NMBR, CENPS-CORT, CENPS, ANKRD36, PEX10, RHEBL1, NRL, DCAF11, HTR5A, CENPN, ZNF487, URB2, TAF5L, GPATCH4, H4C11, TMEM167B, QTGAL, SLC35E2A, ZSCAN21, TMEM191C, RSPH3, DHX37,
TSC1, GFI1B, RIMOC1, ADCK1, CD320, CLN3, PARK7, SKIC2, NELFE, MRPL1, MAP1LC3C, DDX39B, ZNF212, NT5DC3, GDAP1, GAGE2C, GAGE2B, GAGE2A, SPCS1, GLT8D1, MXD3, NOL12, MRPS33, CFAP298-TCP10L, CFAP298,
SELENOS, SPATC1L, FANCD2, UBE2L3, SMTN, LOC389831, LARP4, TRMT2A, RANBP1, H4C3, TSN, ERLIN2, DNAAF8, ANKS3, RABIF, PPIH, IPO13, IDUA, GDI2, CDC37, TARDBP, SPNS1, COMMD9, LONP1, KLHL12,
CATSPERD, MIS18A, ANTKMT, ISY1-RAB43, ISY1, PSMA1, ZNF202, NUBP1, LMTK2, ECSIT, BAG6, NGRN, DAZAP2, PPWD1, DIMT1, CENPK, AP3D1, TMEM242, RNASEH2C, NAGK, CLCC1, C1orf53, MRM3, GPN2, GLOD4,
NOC4L, DDX51, TOR1A, STAM2, THOC3, SLC52A2, P2RX6, NDUFB2, FBXL6, MRPS15, FANCF, DCLRE1C, EIF4G3, ALG1, INTS7, DTL, ACTL6B, SLC35E2B, IQCH, FAM133B, AAGAB, PIK3R3, PAXBP1, DDX42, CCDC47,
CRCP, DPH2, ZSWIM8, NT5C, MSTO1, ZNF391, MLH1, EPM2AIP1, PPIL1, MAK, FBXL13, ARMC10, POLR3B, ZBTB9, FASTKD4, RPUSD4, PNO1, SIRAL1, NUDCD3, SCAP, ODF2, PGBD5, RIMBP3C, RIMBP3B, KICS2,
TARBP2, CZIB, ZNF555, SCNM1, PNPT1, NOL7, LYSMD1, POLR1B, WASHC5, NSMCE2, TXLNA, TOMM70, LNP1, GOSR2, KCTD9, KCNK5, CDCA2, CYLD, AJUBA, CENPH, CEP135, UFSP2, TRIT1, ZC3HC1, KDM3A,
CBLL1, ZNF2, H4C15, H4C14, INTS15, XAB2, ZDHHC6, VTI1A, KAT8, EXOSC3, ERCC4, SAP30BP, RECQL5, DYNC1I2, CCNG2, TIMM44, TOLLIP, IFT56, ITFG2, RTL10, PFDN4, GNB1L, ASB6, PPFIA3, DAXX,
C19orf73, SLC19A1, H4C2, P4HA1, HPS5, GTF2H1, CSTF2T, ALG9, LMAN2, GFM1, CDC27, UGDH, RPL5, TSG101, TRIAP1, TIMM17A, BNIP1, BAGE4, BAGE3, BAGE, KLHL36, HLCS, C21orf91, YBEY, SWSAP1,
NTMT1, MCM3AP, MFSD1, LZTFL1, SUGCT, MPLKIP, MCUR1, USP14, GTF2H3, EXOSC5, EIF2B1, BCKDHA, ACOT7, ZNHIT6, PAXIP1, SELENOH, ITGB1BP1, CPSF3, PHB1, ANXA7, TMEM44, MAGOH, KCTD7, HACL1, BTD,
NEU1, ZNF200, TAF13, SS18L2, SEC22C, SPPL2A, MTCH1, CCDC86, TCAIM, PNPLA8, PDCD2, SEC13, RPIA, INO80, ZNF786, TRAPPC4, RPS25, TMEM9B, MUL1, TSLIG2, GNB2, ZFPL1, USP2, CDCA5, TNIP2,
ZNF282, TMEM87A, GANC, TBCD, PRKCI, COQ2, FLAD1, CLPB, SLC25A53, PMPCB, KCNAB2, ST3GAL3, EIF4H, RPTOR, RHEB, ZNF558, WFDC3, TOR1B, MTX2, HDAC4, DNTTIP1, CDKAL1, FBXW2, TRDMT1, TOP1MT,
INTS2, CTU1, ZNG1E, ZNG1C, TMEM39B, RBM42, USE1, TMEM234, MOSPD3, EIF3I, RINT1, H6PD, GSTM4, MKNK1, RABL2A, IPO4, PPP2R3B, BICD2, KATNBL1, ATG4C, AHI1, TMEM18, SPOUT1, DGCR6L, ANKRD13A,
PDXDC1, HERC1, CFAP410, DYNLT2, LRP6, ERMARD, ATR, PSMB7, NOP16, HIGD2A, BPHL, ZSCAN22, ZBTB35, COG7, PSMG4, PPP1R13L, POLR1G, NUDC, IPO11, FAF2, DYNC2I2, LANCL2, EDC3, PICK1, PC,
ACTR6, PWP2, LOC102724159, IMMP2L, CUTA, DUS2, DDX41, DDX28, VPS52, RPS18, SLC25A6, DDX49, COPE, TIPARP, XYLB, SLC16A1, RPL38, PRMT1, ZMPSTE24, SDF2L1, OXSR1, DPH7, RWDD1, PEF1, FAF1,
RBSN, OSGEP, APEX1, SNRPD1, SF3B5, NAA25, TFB2M, NCOA5, CNST, AURKAIP1, SIKE1, SLC7A6, CCDC59, TRIP4, MTR, TARS3, RPF2, TANGO6, PGLS, MTIF2, EHD1, H2BC26, H2AC25, LCMT2, EIF1AD,
BANF1, MAPDA, TMEM80, DEAF1, UBE2I, TMEM250, PTDSS1, MTERF3, MOB3A, LRIG2, IZUMO4, DDX19A, GTPBP4, ANKRD36C, ZNF557, INO80B, AEN, ZNF561, PDE4C, FDX2, TPRKB, TRMT6, PWP1, NXF1, NADK,
MCM8, ZNF121, HGH1, HAX1, FBXW8, ZSWIM9, MCCC1, LIG1, CDIPT, ZNG1F, TBL3, NDUFB7, DDX18, ZSCAN26, WDR55, STARD10, USP30, SFSWAP, NGDN, KTI12, GET4, WDR36, HSBP1, UBE2Q1, C12orf43,
AP5Z1, WDR27, RTEL1, PIGU, LENG1, C6orf120, SARS2, MRPS12, PGBD2, PARG, CABLES2, TSFM, PRPSAP1, USP31, DBF4B, CUL9, GABPB2, DDX50, WDR46, REXO4, PFDN6, DHX16, NDUFB3, FAM3C, HYCC2,
ZNF507, THADA, TDG, EXO1, ESYT2, SNRPC, RAB4B, COQ7, RPS8, BRPF1, SMN2, SMN1, MRPL48, LEO1, AHCYL2, CDK5RAP3, TMBIM6, ZCCHC4, TXNL4A, RBFA, RPL37, MRPS35, ARFGEF2, YIF1A, LYRM4,
FARS2, UGGT1, RSRP1, POLE3, C9orf43, AP3M1, ADK, NOMO2, ABCB8, UQCC2, UBXN11, SMARCC1, PDCD6IP, KPTN, VAMP3, UTP18, TMEM185B, SCAMP3, NMNAT1, MBTD1, LZIC, EXOC1, B3GAT3, ASNS, TELO2,
DGCR2, NR6A1, DGAT2, TRAF6, RAG1, RABEPK, GBA1, FOXRED2, MEMO1, MARCHF2, CENPF, CLASRP, CCDC124, SYS1, COA6, CSNK1D, THBS3, SLC35A1, SAR1B, MTX1, WASF2, VARS2, NDST2, DLD, RPS19,
HSPBP1, C1QBP, DHX33, ZNF383, VPS26B, SETDB1, NCAPD3, GCDH, TAF1A, PGBD4, EMC7, CDK11A, ASCC1, ANAPC16, ABHD16A, STX7, RITA1, DDX54, TOM1, RPGR, FANCG, RSRC1, MRPS16, PLPBP, LAPTM4A,
EFTUD2, DNAAF19, BDP1, AARS2, COMMD8, TSPAN10, SASS6, PRKRA, PJVK, NPLOC4, COQ10A, CFAP263, INIP, PITHD1, NAT10, C2orf42, FAM86B1, URM1, SYNJ1, SNRNP70, RPS27L, LRCH4, FBXO24, DPP3, PSMD7,
WDTC1, UFSP1, SEC24B, FAM120B, ELP3, SLC35D4, SIRT4, GADD45GIP1, CASC3, THG1L, SOD2, DDAH2, SPATA24, POLE4, MED10, MECR, ZCCHC7, TCAF1, SIRT3, SENP1, PSMD13, PFKM, EFCAB14, CSNK1G1, TCF3,
RBM8A, TAMM41, STYXL1, ZNF621, USP42, TIMM23, MGST3, DESI2, CENPBD1P, ZNF721, TBCB, POLR2I, PIGG, NME7, DTWD2, BLZF1, SRD5A1, MYDGF, ATL3, RIMBP3, LYRM2, DHPS, RBL1, PHB2, LAMTOR5,
TTC31, RAB14, GSN, CCDC142, SEC24A, ZDHHC24, TIMELESS, DYRK3, DERL3, ACTN3, SSU72, SPRYD4, SF3A3, NOMO3, DHODH, THUMPD3, TENT4A, SETD4, POR, ZNF529, RPL27, FOXD2, ATAD2, RPAIN, NUP88,
ELOVL1, MTRFR, ARHGAP28, RRP1B, NDUFA2, IK, HSF2BP, FBXL12, WARS2, RPS14, PHOSPHO2, DMAP1, CFAP210, SSNA1, SETMAR, NPAS4, MTHFS, HNRNPH1, HBP1, GLI4, ANAPC2, RAD18, CCDC90B, RAD9A, PAQR4,
HEYL, ATP6V1H, RNF220, DPAGT1, AXDND1, ZNF576, ZNF181, IRGQ, RMND1, PIGX, HIKESHI, CEP19, ATP13A1, DCPH1, CCDC15, YTHDF2, VMAC, PISD, NDUFA11, CLPTM1L, MRPS18C, HELQ, TRRAP, RAB11A, FAM168B

Factor: RBBP7 (RB binding protein 7, chromatin remodeling factor)
